Organism: Gallus gallus
Source: Gene Ontology annotations
Aspect: molecular function
Evidence codes: IBA biological aspect of ancestor; IEA electronic annotation

Genes annotated directly (2):
- CRHR1: enables, IBA
- CRHBP: enables, IEA; IBA

GO term: corticotropin-releasing hormone binding
Binding to corticotropin-releasing hormone, a polypeptide hormone involved in the stress response. It is released by the hypothalamus and stimulates the release of corticotropin by the anterior pituitary gland.
Identifier: GO:0051424
Synonyms: corticoliberin binding; corticotropin-releasing factor binding; CRF binding; CRH binding
Parent terms: is a peptide hormone binding
